Organism: Xenopus tropicalis
Source: Alliance of Genome Resources disease annotations
Evidence codes: IEA electronic annotation

Associated genes (4):
- prpsap1 (phosphoribosyl pyrophosphate synthetase-associated protein 1): implicated via orthology, IEA based on PRS1 (Sce)
- prpsap2 (phosphoribosyl pyrophosphate synthetase-associated protein 2): implicated via orthology, IEA based on PRS1 (Sce)
- pitx2 (paired like homeodomain 2): implicated via orthology, IEA based on PITX2 (Hsa)
- prps1 (phosphoribosyl pyrophosphate synthetase 1): implicated via orthology, IEA based on PRPS1 (Hsa)

Disease: Arts syndrome
An X-linked disease that is characterized by profound congenital sensorineural hearing impairment, early-onset hypotonia, delayed motor development, mild to moderate intellectual disability, ataxia, and increased risk of infection and has material basis in mutations of the PRPS1 gene.
Identifier: DOID:0050647
Synonyms: ARTS; fatal X-linked ataxia with deafness and loss of vision; lethal ataxia-deafness-optic atrophy; lethal ataxia with deafness and optic atrophy; MRXS18; MRXSARTS
Parent terms: is a syndromic X-linked intellectual disability; is a syndrome; is a Ataxia; is a Deaf-Blind Disorders
